# Focal cortical dysplasia type IIa

Organism: Homo sapiens
Source: Human Phenotype Ontology gene annotations

A subtype of focal cortical dysplasia type II that is characterized by dysmorphic neurons, which present with a significantly enlarged cell body and nucleus, malorientation, abnormally distributed intracellular Nissl substance and cytoplasmic accumulation of neurofilament proteins.

Genes with this phenotype in their diseases (2):
- NPRL3 (NPR3 like, GATOR1 complex subunit): epilepsy, familial focal, with variable foci 3 (OMIM:617118, 3/6)
- DEPDC5 (DEP domain containing 5, GATOR1 subcomplex subunit): epilepsy, familial focal, with variable foci 1 (OMIM:604364, 2/7)

Identifier: HP:0032052
Parent terms: is a Focal cortical dysplasia type II
